protein binding (part 4 of 4)
Escherichia coli K-12, Gene Ontology annotations

Binding to a protein.

Identifier: GO:0005515
Synonyms: protein amino acid binding
Parent terms: is a binding
Child terms with annotated genes: cytoskeletal protein binding (2); transcription factor binding (4); enzyme binding (35); protein domain specific binding (14); heat shock protein binding (5); GTPase activating protein binding (1); identical protein binding (726); transmembrane transporter binding (2); antisigma factor binding (2); virion binding (2); protein dimerization activity (332); protein-folding chaperone binding (11); phosphoprotein binding (1); preprotein binding (3); modification-dependent protein binding (1); exogenous protein binding (2)
Aspect: molecular function
Further genes annotated only to more specific terms: 413
Evidence codes: IDA direct assay; IGI genetic interaction; IMP mutant phenotype; IPI physical interaction; TAS traceable author statement

Genes annotated directly, continued:
- rpmA: enables, IPI with mqsA PMID:24561554
- rpmB (50S ribosomal subunit protein L28): enables, IPI with tig (occurs in cytoplasm) PMID:15690043; IPI with holB PMID:15690043; IPI with rpmF PMID:16606699; IPI with tig (occurs in cytoplasm) PMID:19402753; 3 more
- rpmF: enables, IPI with rpmB PMID:16606699; IPI with rpmB PMID:24561554
- rpmH: enables, IPI with speC, speA PMID:7539334
- rpoA: enables, IPI with dfp PMID:15690043; IPI with nusA PMID:15690043; IPI with rplB PMID:15690043; IPI with rplB PMID:16606699; 2 more
- rpoB (RNA polymerase subunit beta): enables, IPI with rpoD PMID:15690043; IPI with uvrD PMID:15690043; IPI with rpoC PMID:15690043; IPI with rpoS PMID:15690043; 15 more
- rpoC (RNA polymerase subunit beta'): enables, IPI with rpoD PMID:10764785; IPI with rpoD PMID:15690043; IPI with htpG PMID:15690043; IPI with rpoB PMID:15690043; 10 more
- rpoD: enables, IPI with rpoC PMID:10764785; IPI with rsd PMID:11591686; IPI with UniProtKB:P32267 PMID:11591686; IPI with rpoC PMID:15690043; 12 more
- rpoE: enables, IPI with mqsA PMID:24561554
- rpoH: enables, IPI with dnaK PMID:1565647; IPI with dnaK PMID:15690043; IPI with dnaK PMID:16606699; IPI with groL PMID:17968012; 5 more
- rpoS: enables, IPI with rpoB PMID:15690043; IPI with rpoB PMID:22135460
- rppH: enables, IPI with dapF PMID:25313159
- rpsB: enables, IPI with rlmH PMID:15690043; IPI with adhE PMID:15690043; IPI with glmU PMID:15690043; IPI with hslR PMID:15690043; 1 more
- rpsD: enables, IPI with EcoCyc:APORNAP-CPLX PMID:11447122; IPI with rng PMID:15690043
- rpsE: enables, IPI with lexA PMID:15690043; IPI with rnb PMID:15690043; IPI with rplW PMID:16606699; IPI with rplW PMID:24561554; 1 more
- rpsF: enables, IPI with rpsR PMID:24561554; IPI with rpsR PMID:24627523
- rpsG: enables, IPI with infC PMID:15690043; IPI with tig (occurs in cytoplasm) PMID:15690043; IPI with rluB PMID:15690043; IPI with infC PMID:16858726; 2 more
- rpsJ (30S ribosomal subunit protein S10): enables, IPI with nusB PMID:15690043; IPI with rsuA PMID:15690043; IPI with nusB PMID:16606699; IPI with nusB PMID:1731086; 4 more
- rpsK: enables, IPI with ybeY PMID:27834201
- rpsL: enables, IPI with frr PMID:21596992; IPI with rpmB PMID:21697552; IMP PMID:24133211; IPI with rimP PMID:24627523
- rpsM: enables, IPI with rfaH PMID:22817892
- rpsR (30S ribosomal subunit protein S18): enables, IPI with rpsF PMID:24561554; IPI with rpsF PMID:24627523
- rraA: enables, IPI with rne PMID:13678585; IPI with rhlB PMID:20106955; IPI with rhlB, srmB, dbpA PMID:24045937
- rraB (ribonuclease E inhibitor protein B): enables, IPI with glnB PMID:15690043; IPI with fabI PMID:15690043; IPI with glnB PMID:24561554
- rsd: enables, IPI with rpoD PMID:11591686; IPI with rpoD PMID:16606699; IPI with rpoD PMID:18359804; IPI with rpoD PMID:18826409; 4 more
- rseA: enables, IPI with rseB PMID:17496148; IPI with degS PMID:17981123; IPI with rseB PMID:19103591; IPI with degS PMID:19706448; 3 more
- rseB: enables, IPI with rseA PMID:11777003; IPI with rseA PMID:17496148; IPI with rseA PMID:19103591; IPI with rseA PMID:20512978
- rseC: enables, IPI with rsxD, rsxE, rsxB, rsxG PMID:35344189
- rsfS: enables, IPI with yehL PMID:15690043; IPI with yehL PMID:19402753; IPI with rplN PMID:22829778; IPI with obgE PMID:33639093
- rsgA: enables, IPI with EcoCyc:CPLX0-3964 PMID:14973029
- rsmA: enables, IPI with rimP PMID:34088665
- rsmC: enables, IPI with yfiF PMID:34486756
- rsmD: enables, IPI with dnaK PMID:15690043; IPI with tufA PMID:15690043
- rsmI: enables, IPI with aceF PMID:15690043
- rssB: enables, IPI with rpoS PMID:10339606; IPI with iraP PMID:16600914; IPI with iraD PMID:18383615; IPI with iraM PMID:18383615; 5 more
- rstA: enables, IPI with kdpE PMID:18631241
- rsuA (16S rRNA pseudouridine(516) synthase): enables, IPI with rpsJ PMID:15690043
- rsxD: enables, IPI with rseC, rsxB, rsxG PMID:35344189
- rsxE: enables, IPI with rseC, rsxB PMID:35344189
- rsxG: enables, IPI with rseC, rsxD, rsxB PMID:35344189
- rutR: enables, IPI with kdsB PMID:24561554
- ruvA: enables, IPI with ruvB PMID:7885479; IPI with ruvB PMID:9637927; IPI with ruvC PMID:9637927
- ruvB: enables, IPI with cas1 PMID:21219465; IPI with ruvA PMID:7885479; IPI with ruvA PMID:9047358; IPI with ruvA PMID:9637927
- ruvC: enables, IPI with ruvB PMID:9160752; IPI with ruvA PMID:9637927
- safA: enables, IPI with phoQ PMID:22651704
- sapF: enables, IPI with ybiT PMID:16606699; IPI with ybiT PMID:24561554
- sbcB: enables, IPI with ssb PMID:18591666; IPI with ssb PMID:20018747
- sbcC: enables, IPI with ynbC PMID:15690043; IPI with ynbC PMID:24561554
- sbcD: enables, IPI with sbcC PMID:9133662
- scpA: enables, IPI with argK PMID:18950999
- sdaA: enables, IPI with UniProtKB:P0A704 PMID:21697552
- sdhA (succinate:quinone oxidoreductase, FAD binding protein): enables, IPI with sdhB PMID:16079137; IPI with sdhB PMID:24561554
- sdhB: enables, IPI with sdhA PMID:16079137; IPI with sdhA PMID:24561554
- sdhE: enables, IPI with frdA, sdhA PMID:26644464
- secA: enables, IPI with secB PMID:15690043; IPI with secB PMID:15811382; IPI with ybgC PMID:16294310; IPI with secY PMID:17060619; 16 more
- secB: enables, IPI with cpxR PMID:15690043; IPI with secA PMID:15690043; IPI with secA PMID:15811382; IPI with cpxR PMID:19402753; 3 more
- secD: enables, IPI with pheT PMID:15690043; IPI with pheT PMID:24561554
- secE: enables, IPI with secY PMID:10348856; IPI with secY PMID:12809500; IPI with secA PMID:18761620; IPI with secY PMID:19924216; 4 more
- secG: enables, IPI with secA PMID:12359079; IPI with secY PMID:17060619; IPI with secA PMID:18761620; IPI with secY PMID:19924216; 3 more
- secY: enables, IPI with ftsY PMID:15815684; IPI with secG PMID:17060619; IPI with secA PMID:17060619; IPI with secA PMID:18761620; 11 more
- selA: enables, IPI with selD PMID:26378233
- selB: enables, IPI with serC PMID:15690043; IPI with serC PMID:19402753
- seqA: enables, IPI with parC PMID:14512422; IPI with uvrB PMID:24561554
- serC: enables, IPI with dnaK PMID:15690043; IPI with selB PMID:15690043; IPI with selB PMID:19402753
- sfsA: enables, IPI with proA PMID:15690043; IPI with proA PMID:19402753; IPI with proA PMID:24561554; IPI with btsR PMID:24561554
- sgbH: enables, IPI with nudF PMID:15690043
- sixA: enables, IPI with torI PMID:24561554
- skp: enables, IPI with ompA PMID:19181847; IPI with ompA PMID:24077225; IPI with ompX PMID:24077225
- slmA: enables, IPI with ftsZ PMID:21113127
- slt: enables, IPI with ftsI PMID:8063800; IPI with UniProtKB:P0AF15 PMID:8063800; IPI with mrdA PMID:9158739
- slyD: enables, IPI with hypB PMID:15569666; IPI with hypB PMID:15690043; IPI with grcA PMID:15690043; IPI with hypB PMID:16412426; 7 more
- speA: enables, IPI with rpmH, rpsT PMID:7539334
- spoT: enables, IPI with acpP PMID:15690043; IPI with acpP PMID:16294310; IPI with acpP PMID:18996989; IPI with ytfK PMID:31848343
- spy: enables, IPI with UniProtKB:Q03708 PMID:26619265
- srlR: enables, IPI with pflB PMID:15690043; IPI with ynbC PMID:15690043; IPI with ynbC PMID:19402753; IPI with pflB PMID:24561554; 1 more
- srmB: enables, IPI with pcnB PMID:10361280; IPI with rne PMID:15554979; IPI with pnp PMID:15690043; IPI with rne PMID:15690043; 7 more
- ssb: enables, IPI with sbcB PMID:10782989; IPI with ung PMID:11279060; IPI with priA PMID:15690043; IPI with recJ PMID:15690043; 19 more
- sspA: enables, IPI with mngA PMID:15690043; IPI with mngA PMID:24561554
- sspB: enables, IPI with clpX PMID:12445774
- ssuD: enables, IPI with ssuE PMID:16997955
- ssuE: enables, IPI with ssuD PMID:16997955
- stpA: enables, IPI with hns PMID:15690043; IPI with hns PMID:16606699; IPI with hns PMID:24561554
- sucA: enables, IPI with sucB PMID:15690043; IPI with yheS PMID:15690043; IPI with yheS PMID:19402753; IPI with sucB PMID:24561554
- sucB (2-oxoglutarate dehydrogenase E2 subunit): enables, IPI with lpd PMID:15690043; IPI with sucA PMID:15690043; IPI with ybaY PMID:15690043; IPI with ybaY PMID:19402753; 2 more
- sucC: enables, IPI with sucD (occurs in cytoplasm) PMID:16606699; IPI with sucD (occurs in cytoplasm) PMID:16858726; IPI with sucD (occurs in cytoplasm) PMID:19402753
- sucD: enables, IPI with sucC (occurs in cytoplasm) PMID:16606699; IPI with sucC (occurs in cytoplasm) PMID:16858726; IPI with sucC (occurs in cytoplasm) PMID:19402753
- sufA: enables, IPI with sufC PMID:19810706; IPI with sufC, sufB PMID:19810706; IPI with sufB PMID:19810706
- sufB: enables, IPI with sufC PMID:15690043; IPI with sufD PMID:15690043; IPI with sufE PMID:17350958; IPI with sufC PMID:17350958; 8 more
- sufC (Fe-S cluster scaffold complex subunit SufC): enables, IPI with sufB PMID:15690043; IPI with sufD PMID:15690043; IPI with sufB PMID:17350958; IPI with sufB PMID:19361433; 5 more
- sufD: enables, IPI with sufC PMID:15690043; IPI with sufB PMID:15690043; IPI with sufB PMID:17350958; IPI with sufC PMID:19361433; 3 more
- sufE: enables, IPI with sufS PMID:17350958; IPI with sufS, sufB PMID:17350958; IPI with sufS, sufB PMID:20936830
- sufS (L-cysteine desulfurase): enables, IPI with sufE PMID:12941942; IPI with sufE PMID:17350958
- suhB: enables, IPI with nusA PMID:31020314; IPI with nusA PMID:31127279
- sulA: enables, IPI with hslU PMID:12670962; IPI with hslU PMID:19395483; IGI with ftsZ PMID:2145263; IPI with hslU PMID:21803990; 2 more
- surA: enables, IPI with phoE PMID:11226178; IPI with bamA PMID:17908933; IPI with bamA PMID:18165306; IPI with bamB PMID:18165306; 1 more
- sxy: enables, IPI with UniProtKB:P42184 PMID:15690043; IPI with cobB PMID:15690043; IPI with cobB PMID:24561554
- syd: enables, IPI with secY PMID:19139097
- tag: enables, IPI with aceE PMID:15690043
- tamA: enables, IPI with tamB PMID:22466966; IDA PMID:28752534; IPI with tamB PMID:29176613; IPI with tolC PMID:35061668
- tamB: enables, IPI with tamA PMID:22466966; IPI with tamA PMID:29176613
- tar: enables, IPI with cheW PMID:11923283; IPI with cheW PMID:16606699; IPI with cheA PMID:19834901; IPI with cheW PMID:19834901; 2 more
- tatA (twin arginine protein translocation system - TatA protein): enables, IPI with tatC PMID:20169075; IPI with pspA PMID:22689583; IPI with tatC PMID:29358647
- tatB: enables, IPI with tatC PMID:11279240; IPI with tatC PMID:17212781; IPI with tatC PMID:19666509; IPI with tatC (occurs in cell pole) PMID:19666509; 4 more
- tatC: enables, IPI with tatB PMID:11279240; IPI with tatB PMID:17212781; IPI with tatB PMID:19666509; IPI with tatB (occurs in cell pole) PMID:19666509; 6 more
- tcdA: enables, IPI with csdE PMID:20054882; IPI with csdA PMID:20054882
- tdcD: enables, IPI with glf PMID:15690043
- tdcE: enables, IPI with focA PMID:28955877
- tfaE: enables, IPI with glnL PMID:24561554
- thiG: enables, IPI with thiH PMID:12650933; IPI with fis PMID:15690043; IPI with fis PMID:19402753
- thiH: enables, IPI with thiG PMID:12650933
- thiI: enables, IPI with iscS PMID:20404999
- thrS: enables, IPI with thrS PMID:10319817; IPI with rplA PMID:15690043
- tig: enables, IPI with rpsG (occurs in cytoplasm) PMID:15690043; IPI with rpmB (occurs in cytoplasm) PMID:15690043; IPI with ompA (occurs in cytoplasm) PMID:16606699; IPI with rpmB (occurs in cytoplasm) PMID:19402753; 3 more
- tldD: enables, IPI with tldE PMID:28943336
- tldE: enables, IPI with tldD PMID:28943336
- tmaR: enables, IPI with ptsI PMID:33376208
- tnaA (tryptophanase): enables, IPI with dnaK PMID:15690043; IPI with tufB PMID:21697552
- tolA: enables, IPI with pal PMID:11115123; IPI with tolB PMID:11994151; IPI with cpoB PMID:11994151; IPI with tolB PMID:19696740; 8 more
- tolB: enables, IPI with tolA PMID:11994151; IPI with UniProtKB:P09883 PMID:16894158; IPI with UniProtKB:P09883 PMID:19696740; IPI with pal PMID:19696740; 9 more
- tolC: enables, IPI with acrA PMID:15155734; IPI with acrA PMID:15228545; IPI with UniProtKB:P02978 PMID:15465872; IPI with acrA PMID:15576805; 9 more
- tolQ: enables, IPI with tolR PMID:10419942; IPI with tolA PMID:7744737; IPI with tolR PMID:9851983; IPI with tolA PMID:9851983
- tolR: enables, IPI with tolA PMID:7744737
- tonB: enables, IDA PMID:10485884; IPI with fecA PMID:12618451; IPI with fhuA PMID:14668326; IPI with btuB PMID:16741124; 16 more
- topA: enables, IPI with yigZ PMID:15690043; IPI with yigZ PMID:19402753
- topAI: enables, IPI with yjhQ PMID:26553797
- topB: enables, IPI with recJ PMID:15690043; IPI with holD PMID:15690043; IPI with frlR PMID:15690043; IPI with ssb PMID:18570879; 2 more
- torA: enables, IPI with torC PMID:11056172; IPI with torC PMID:11562502; IPI with torD PMID:19013157; IPI with torD PMID:19151138; 2 more
- torC: enables, IPI with torA PMID:11056172; IPI with torA PMID:11562502; IPI with torS PMID:11562502
- torD (trimethylamine-N-oxide reductase-specific chaperone): enables, IPI with mobA PMID:18522945; IPI with torA PMID:19013157; IPI with torA PMID:19151138; IPI with torA PMID:20974141
- torI: enables, IPI with torR PMID:15197250; IPI with dnaJ PMID:22378785; IPI with sixA PMID:24561554
- torS: enables, IPI with torC PMID:11562502
- tpiA: enables, IPI with pflB PMID:15690043; IPI with pepT PMID:15690043; IPI with pflB PMID:16606699; IPI with pflB PMID:24561554; 1 more
- tpx: enables, IPI with trxA PMID:15004283; IPI with ycfP PMID:24561554
- treB: enables, IPI with fruA PMID:31751341
- trg: enables, IPI with frlD PMID:24561554
- trhO: enables, IPI with rplL PMID:15690043; IPI with rplL PMID:19402753
- trkA (NAD-binding component of Trk potassium transporters): enables, IPI with ptsN PMID:17289841
- trxA: enables, IPI with trxB PMID:10947986; IPI with UniProtKB:O22160 (occurs in chloroplast thylakoid lumen) PMID:20049866; IPI with UniProtKB:P23321 (occurs in chloroplast thylakoid lumen) PMID:20049866; IPI with UniProtKB:P81760 (occurs in chloroplast thylakoid lumen) PMID:20049866; 9 more
- trxB: enables, IPI with trxA PMID:10947986; IPI with trxA PMID:24561554
- trxC: enables, IPI with murD PMID:15690043
- tsaB: enables, IDA PMID:15690043; IPI with tsaD PMID:15690043; IPI with tsaD, tsaE PMID:19376873; IPI with tsaD PMID:24561554
- tsaD: enables, IPI with tsaB PMID:15690043; IPI with tsaB PMID:19376873; IPI with tsaB PMID:24561554
- tsaE: enables, IPI with rlmB PMID:15690043; IPI with tsaB PMID:19376873; IPI with rlmB PMID:19402753
- tsf: enables, IPI with tufA PMID:15690043; IPI with tufB PMID:15690043; IPI with tufA PMID:16606699; IPI with tufA PMID:16858726; 3 more
- tsr (methyl-accepting chemotaxis protein Tsr): enables, IPI with cheR PMID:18931127; IPI with cheW PMID:18931127
- tsuB: enables, IPI with clpB PMID:24561554
- ttdA: enables, IPI with UniProtKB:P0ACL0 PMID:16606699; IPI with UniProtKB:P0ACL0 PMID:24561554
- tufA: enables, IPI with ileS PMID:15690043; IPI with kdsB PMID:15690043; IPI with tsf PMID:15690043; IPI with hslO PMID:15690043; 19 more
- tufB: enables, IPI with tsf PMID:15690043; IPI with tnaA PMID:21697552; IPI with osmY PMID:21697552; IPI with tsf PMID:8596629
- tusA: enables, IPI with iscS PMID:15690043; IPI with iscS PMID:16387657; IPI with iscS PMID:16606699; IPI with iscS PMID:24561554
- tyrR: enables, IPI with aceF PMID:15690043
- ubiC: enables, IPI with aceE PMID:15690043
- ubiE (bifunctional 2-octaprenyl-6-methoxy-1,4-benzoquinol methylase and demethylmenaquinone methyltransferase): enables, IPI with ubiJ, ubiG, ubiH, ubiI PMID:30686758
- ubiF: enables, IPI with rcbA PMID:15690043; IPI with UniProtKB:P75680 PMID:24561554; IPI with ubiE, ubiJ, ubiG, ubiH PMID:30686758
- ubiG: enables, IPI with rplV PMID:15690043; IPI with rplV PMID:24561554; IPI with ubiB, ubiE, ubiJ, ubiH PMID:30686758
- ubiH: enables, IPI with rfaD PMID:15690043; IPI with ubiE, ubiJ, ubiG, ubiI PMID:30686758
- ubiI: enables, IPI with ubiE, ubiJ, ubiG, ubiH PMID:30686758
- ubiJ: enables, IPI with ubiK PMID:28559279; IPI with ubiE, ubiG, ubiH, ubiI PMID:30686758; IPI with ubiK PMID:34117231
- ubiK: enables, IPI with ubiE, ubiJ, ubiX, ubiG PMID:28559279; IPI with ubiJ PMID:34117231
- ubiU: enables, IPI with groL PMID:15690043; IPI with groL PMID:16606699; IPI with ubiV PMID:31289180
- ubiV (ubiquinone biosynthesis protein UbiV): enables, IPI with ubiU PMID:31289180
- ucpA: enables, IPI with pfkA PMID:15690043
- ugd: enables, IPI with uvrB PMID:24561554
- ulaR (DNA-binding transcriptional repressor UlaR): enables, IPI with groL PMID:15690043; IPI with patZ PMID:15690043; IPI with groL PMID:16606699; IPI with patZ PMID:19402753; 1 more
- umuC: enables, IPI with umuD PMID:19606142; IPI with umuD PMID:2552436; IPI with recA PMID:25811184
- umuD: enables, IPI with umuC PMID:2552436; IPI with recA PMID:36598938
- ung: enables, IPI with UniProtKB:P14739 PMID:10080896; IPI with UniProtKB:P14739 PMID:12136137; IPI with hsdM PMID:15690043; IPI with ndk PMID:16895920; 1 more
- usg: enables, IPI with def PMID:15690043; IPI with pykA PMID:15690043; IPI with def PMID:19402753; IPI with pykA PMID:24561554
- uspC: enables, IPI with kdpD PMID:19101563
- uspF: enables, IPI with uspG PMID:18514734
- uspG: enables, IPI with groL PMID:12071968; IPI with groL PMID:15690043; IPI with rplL PMID:15690043; IPI with uspG PMID:16460009; 3 more
- uup: enables, IPI with lysS PMID:15690043
- uvrA: enables, IPI with uvrB PMID:12145219; IPI with ybaZ PMID:19269902; IPI with uvrB PMID:19458048; IPI with uvrB PMID:19516334; 4 more
- uvrB: enables, IPI with uvrA PMID:12145219; IPI with uvrA PMID:19458048; IPI with uvrA PMID:19516334; IPI with uvrA PMID:24561554; 3 more
- uvrD: enables, IPI with rpoB PMID:15690043; IPI with lpd PMID:15690043; IPI with metE PMID:16606699; IPI with mutL PMID:17765269; 4 more
- viaA: enables, IPI with nuoA, nuoF, nuoC PMID:24454883; IPI with frdA PMID:27979649
- vsr: enables, IPI with mutL PMID:11585365; IPI with mutL PMID:19376855
- waaC (ADP-heptose:LPS heptosyltransferase 1): enables, IPI with lapB PMID:24722986
- xerC: enables, IPI with araC PMID:24561554; IPI with UniProtKB:P77551 PMID:24561554
- xseA: enables, IPI with UniProtKB:P76168 PMID:15690043; IPI with UniProtKB:P76168 PMID:24561554
- xseB: enables, IPI with yebV PMID:24561554
- yacG: enables, IPI with gyrB PMID:18586829; IPI with EcoCyc:CPLX0-2425 PMID:34117231
- yacL (PF06062 family protein YacL): enables, IPI with crp PMID:15690043; IPI with crp PMID:24561554; IPI with rpoC, rpoB, nusG PMID:34117231
- yadG: enables, IPI with gadB PMID:15690043
- yafJ: enables, IPI with bioB PMID:24561554
- yafN: enables, IPI with yafO PMID:22869116
- yafO: enables, IPI with yafN PMID:22869116
- yafQ: enables, IPI with dinJ PMID:17263853
- yahB (putative LysR-type DNA-binding transcriptional regulator YahB): enables, IPI with bglG PMID:15690043; IPI with bglG PMID:24561554
- yaiI: enables, IPI with citC PMID:24561554
- yajC: enables, IPI with acrB PMID:18073115
- yajQ: enables, IPI with dnaN PMID:15690043; IPI with napD PMID:15690043
- ybaB: enables, IPI with hslU PMID:27864322
- ybaK: enables, IPI with lpd PMID:15690043; IPI with proS PMID:30418624
- ybaY: enables, IPI with sucB PMID:15690043; IPI with sucB PMID:19402753; IPI with osmE PMID:21697552
- ybaZ: enables, IPI with uvrA PMID:19269902; IPI with uvrA PMID:19516334
- ybcN: enables, IPI with ssb PMID:25083707
- ybdL (methionine transaminase): enables, IPI with dnaE PMID:15690043; IPI with adk PMID:15690043; IPI with cyoB PMID:24561554; IPI with dnaE PMID:24561554; 2 more
- ybdM: enables, IPI with rnk PMID:24561554
- ybdZ: enables, IPI with entF PMID:27597544
- ybeD: enables, IPI with tufA PMID:15690043
- ybeY (endoribonuclease YbeY): enables, IPI with ybeZ PMID:15690043; IPI with bipA PMID:15690043; IPI with era, der, rpsK, ybeZ PMID:27834201
- ybeZ: enables, IPI with ybeY PMID:15690043; IPI with ybeY PMID:27834201
- ybfE: enables, IPI with mqsA PMID:24561554
- ybgC: enables, IPI with acpP PMID:15690043; IPI with rplW PMID:15690043; IPI with UniProtKB:O32591 PMID:16294310; IPI with acpP PMID:16294310; 3 more
- ybgD: enables, IPI with UniProtKB:P75680 PMID:24561554
- ybhF: enables, IPI with aceE PMID:15690043; IPI with fixA PMID:24561554
- ybhK: enables, IPI with gsk PMID:15690043; IPI with gsk PMID:24561554
- ybiT: enables, IPI with sapF PMID:16606699; IPI with sapF PMID:24561554
- ybjN: enables, IPI with ypjF PMID:24561554
- ybjQ: enables, IPI with rfaD PMID:15690043
- ycaL: enables, IPI with hybG PMID:19402753; IPI with hybG PMID:24561554
- ycbX: enables, IPI with cysJ PMID:15690043; IPI with cysJ PMID:24561554
- yccU: enables, IPI with rplL PMID:15690043
- ycdX: enables, IPI with ycdY PMID:21965574
- ycdY: enables, IPI with ycdX PMID:21965574
- ycfH: enables, IPI with gcd PMID:15690043
- ycfP: enables, IPI with frr PMID:24561554; IPI with tpx PMID:24561554
- ycgR: enables, IPI with fliM PMID:20346719; IPI with fliG PMID:20346719; IPI with motA PMID:31836667
- ycgZ: enables, IPI with ymgA, ariR PMID:31518447
- ychF: enables, IPI with katG PMID:23139412; IPI with trxA PMID:26160547
- ychJ: enables, IPI with hyfB PMID:15690043
- ychN: enables, IPI with csdE PMID:20734996
- yciB: enables, IPI with yhcB PMID:33895137
- yciU (DUF440 domain-containing protein YciU): enables, IPI with aceE PMID:15690043
- ycjY: enables, IPI with aceE PMID:15690043
- ydaW: enables, IPI with fldA PMID:24561554
- ydaY: enables, IPI with yeeN PMID:15690043; IPI with murE PMID:15690043; IPI with murE PMID:24561554
- ydbH: enables, IPI with ynbE PMID:38748582
- ydcY: enables, IPI with pflA PMID:24561554
- ydcZ: enables, IPI with frdA PMID:15690043
- ydfR: enables, IPI with gltX PMID:15690043
- ydgJ: enables, IPI with cobB PMID:15690043
- ydhP: enables, IPI with proP PMID:29280215
- ydhR: enables, IPI with dnaK PMID:15690043
- ydiB: enables, IPI with loiP PMID:15690043
- ydjF: enables, IPI with lpd PMID:15690043
- yebV: enables, IPI with fis PMID:24561554; IPI with xseB PMID:24561554; IPI with purR PMID:24561554; IPI with kdgR PMID:24561554
- yedE: enables, IPI with aroE PMID:15690043
- yeeN: enables, IPI with UniProtKB:P76069 PMID:15690043
- yeeW: enables, IPI with holA PMID:24561554
- yefM: enables, IPI with yoeB PMID:14672926; IPI with yoeB PMID:15980067
- yegS: enables, IPI with gltA PMID:19402753; IPI with gltA PMID:24561554
- yehL: enables, IPI with rsfS PMID:15690043; IPI with rsfS PMID:19402753
- yehY: enables, IPI with bolA PMID:15690043; IPI with bolA PMID:24561554
- yeiW: enables, IPI with hcxA PMID:24561554
- yejF: enables, IPI with oppD PMID:15690043; IPI with oppD PMID:24561554
- yejG: enables, IPI with carA PMID:24561554
- yejK: enables, IPI with EcoCyc:CPLX0-2424, EcoCyc:CPLX0-2425 PMID:24043617; IPI with gyrA, gyrB, parC, parE PMID:24043617
- yfaU: enables, IPI with yfaU PMID:18754683
- yfaX: enables, IPI with priC PMID:24561554
- yfcD: enables, IPI with panC PMID:15690043; IPI with panC PMID:24561554; IPI with panC PMID:26818742
- yfdH: enables, IPI with fadJ PMID:15690043
- yfdR: enables, IPI with dnaA PMID:26973617
- yfgM: enables, IPI with ppiD PMID:21210718; IPI with rcsB PMID:26092727
- yfiF: enables, IPI with murG PMID:15690043; IPI with murG PMID:24561554; IPI with rsmC PMID:34486756
- ygcP: enables, IPI with dnaK PMID:15690043; IPI with dnaK PMID:16606699
- ygdG: enables, IPI with ssb PMID:17567612
- ygeA: enables, IPI with nudG PMID:15690043
- ygfF: enables, IPI with lpd PMID:15690043
- ygfX: enables, IPI with ftsZ, mreB PMID:22239607
- yggR: enables, IPI with pykA PMID:15690043; IPI with pykA PMID:24561554
- yhaV (ribosome-dependent mRNA interferase toxin YhaV): enables, IPI with prlF PMID:17706670
- yhbQ: enables, IPI with dnaA, recA, uvrB, obgE PMID:26774489
- yhbS: enables, IPI with hfq PMID:31575967
- yhbY: enables, IPI with rho PMID:15690043; IPI with rho PMID:19402753
- yhcB: enables, IPI with mrdB, mreD, lapA, mreC PMID:27335665; IPI with ftsQ, hemX, yciB, mrdB PMID:33895137; IPI with lapB PMID:36077106
- yheS (putative ATP-binding protein YheS): enables, IPI with sucA PMID:15690043; IPI with tufA PMID:15690043; IPI with sucA PMID:19402753
- yhfG: enables, IPI with fic PMID:27657533
- yhhA: enables, IPI with ftsA PMID:15690043; IPI with ftsA PMID:24561554
- yhjB: enables, IPI with groL PMID:16606699; IPI with groL PMID:24561554
- yhjX: enables, IPI with pyrS, btsS, btsT PMID:24659770
- yicC: enables, IPI with pnp PMID:34210798
- yidC (membrane protein insertase YidC): enables, IPI with UniProtKB:P03623 PMID:18996118; IPI with yhcB PMID:33895137
- yigZ: enables, IPI with topA PMID:15690043; IPI with bipA PMID:15690043; IPI with topA PMID:19402753
- yihI: enables, IPI with rimP PMID:15690043; IPI with rlmJ PMID:15690043; IPI with der PMID:20434458
- yjbJ: enables, IPI with proP PMID:29280215
- yjgH (RutC family protein YjgH): enables, IPI with pta PMID:15690043
- yjgL: enables, IPI with ileS PMID:15690043; IPI with rplW PMID:15690043; IPI with ileS PMID:24561554
- yjhQ: enables, IPI with topAI PMID:26553797
- yjjI: enables, IPI with dnaK PMID:15690043
- yjjV: enables, IPI with tufA PMID:15690043
- yjjW: enables, IPI with galE PMID:24561554; IPI with dpiA PMID:24561554; IPI with minC PMID:24561554
- ymgA: enables, IPI with ycgZ, ariR PMID:31518447
- ymgF: enables, IPI with ftsQ (occurs in plasma membrane) PMID:15774864; IPI with ftsI (occurs in plasma membrane) PMID:15774864; IPI with ftsL (occurs in plasma membrane) PMID:15774864; IPI with ftsQ (occurs in plasma membrane) PMID:18978050; 3 more
- ynbC: enables, IPI with sbcC PMID:15690043; IPI with srlR PMID:15690043; IPI with holD PMID:15690043; IPI with hprR PMID:15690043; 5 more
- ynbD: enables, IPI with glmS PMID:15690043; IPI with glmS PMID:24561554
- ynbE: enables, IDA PMID:38748582; IPI with ydbH PMID:38748582
- ynfB: enables, IPI with aceE PMID:15690043
- ynfE: enables, IPI with dmsD PMID:19151138
- ynfF: enables, IPI with dmsD PMID:19151138; IPI with dmsD PMID:19402753
- yoaA: enables, IPI with holC PMID:26544712
- yoeB: enables, IPI with yefM PMID:15980067
- ypdF: enables, IPI with groL PMID:16606699; IPI with groL PMID:24561554
- ypjF: enables, IPI with ybjN PMID:24561554
- yqjD: enables, IPI with glpK PMID:21697552; IPI with rplC PMID:21697552
- ysaA: enables, IPI with hycB, hydN, hycF, ysaA PMID:29942290
- ytfE: enables, IPI with dps PMID:30249704; IPI with iscS, iscU PMID:33995335
- ytfK: enables, IPI with spoT PMID:31848343
- ytfT: enables, IPI with murC PMID:15690043; IPI with murC PMID:24561554
- zapA: enables, IPI with ftsZ PMID:17428494; IPI with zapB PMID:20487275; IPI with ftsI PMID:20497333; IPI with ftsN PMID:20497333; 3 more
- zapB: enables, IPI with ftsZ PMID:18394147; IPI with zapA PMID:20487275; IPI with zapA PMID:22056926; IPI with matP PMID:22580828; 2 more
- zapC: enables, IPI with htpG PMID:15690043; IPI with ftsZ PMID:21216995; IPI with ftsZ PMID:21216997; IPI with htpG PMID:24561554; 1 more
- zapD: enables, IPI with ftsZ PMID:22505682
- zapE: enables, IPI with ftsQ, ftsZ, ftsI, ftsL PMID:24595368; IPI with yhcB PMID:33895137; IPI with ftsZ PMID:34646253
- zipA: enables, IPI with ftsZ PMID:10209756; IPI with ftsZ PMID:10880432; IPI with ftsZ PMID:19415799; IPI with ftsZ PMID:24316672; 1 more
- zntB (Zn(2(+)):H(+) symporter): enables, IPI with lepA PMID:15690043; IPI with lepA PMID:19402753; IPI with lepA PMID:24561554
- zntR: enables, IPI with nagK PMID:15690043
- zwf (NADP(+)-dependent glucose-6-phosphate dehydrogenase): enables, IPI with dnaN PMID:15690043
